Organism: Canis lupus familiaris
Source: miRDB v6.0
Method: targets predicted by MirTarget, scored from 50 to 100; a score above 80 is most likely real

Predicted targets, score 80 to 90 (28):
- ARF6 (ADP ribosylation factor 6)
- ARPC3 (actin related protein 2/3 complex subunit 3)
- C15H1orf185 (chromosome 15 C1orf185 homolog)
- CCSER2 (coiled-coil serine rich protein 2)
- DCLK1 (doublecortin like kinase 1)
- EFCAB11 (EF-hand calcium binding domain 11)
- GALC (galactosylceramidase)
- GID8 (GID complex subunit 8 homolog)
- GMFB (glia maturation factor beta)
- GTF2H1 (general transcription factor IIH subunit 1)
- H2AZ2 (H2A.Z variant histone 2)
- HIPK1 (homeodomain interacting protein kinase 1)
- IGF1R (insulin like growth factor 1 receptor)
- ITPR2 (inositol 1,4,5-trisphosphate receptor type 2)
- KIF5C (kinesin family member 5C)
- MATCAP2 (microtubule associated tyrosine carboxypeptidase 2)
- MGAT4A (alpha-1,3-mannosyl-glycoprotein 4-beta-N-acetylglucosaminyltransferase A)
- MPC1 (mitochondrial pyruvate carrier 1)
- NASP (nuclear autoantigenic sperm protein)
- NFAT5 (nuclear factor of activated T cells 5)
- NLGN1 (neuroligin 1)
- ORC5 (origin recognition complex subunit 5)
- SLC38A9 (solute carrier family 38 member 9)
- TARDBP (TAR DNA binding protein)
- TDG (thymine DNA glycosylase)
- TMEM92 (transmembrane protein 92)
- USP15 (ubiquitin specific peptidase 15)
- YBX3 (Y-box binding protein 3)

Predicted targets, score 90 to 100 (15):
ACTA2, ANKRD50, CORO2A, DZIP1, E2F7, ELOC, G6PC1, LRRC57, PICALM, PTPN4, RHOT1, SNX27, SNX3, TRAF6, YIPF5

Transcript models since retired from RefSeq, score 80 or more (87):
XM_846500, XM_014112634, XM_005633835, XM_005618605, XM_535985, XM_014112633, XM_005618608, XM_014111068, XM_014115052, XM_014112934, XM_005635275, XM_005637578, XM_005637569, XM_844324, XM_005622274, XM_005629174, XM_014120231, XM_005638159, XM_005630631, XM_014106504, XM_005633833, XM_014112933, XM_005618591, XM_014112932, XM_534229,
XM_014110383, XM_005618610, XM_014108402, XM_005633832, XM_541002, XM_014119086, XM_014108768, XM_014115713, XM_005623178, XM_543942, XM_005634332, XM_014109601, XM_005637579, XM_005634334, XM_005617234, XM_005631906, XM_014119707, XM_535463, XM_536248, XM_005617610, XM_005625570, XM_005630630, XM_014119088, XM_850902, XM_535606,
XM_014115648, XM_014115647, XM_844638, XM_846704, XM_014115050, XM_005636349, XM_005618609, XM_014108132, XM_005629057, XM_014118806, XM_537957, XM_005635274, XM_014119087, XM_005633836, XM_005634333, XM_014119706, XM_014110384, XM_014116759, XM_005633834, XM_014109540, XM_014106503, XM_014115739, XM_005618607, XM_005642087, XM_005620768,
XM_540977, XM_005620767, XM_005630629, XM_005639928, XM_005624165, XM_014121426, XM_014115649, XM_014111069, XM_014110385, XM_005618606, XM_005630632, XM_014106499

microRNA: cfa-miR-8893
